# Adventitial cell, Undefined

Organism: Homo sapiens
Source: CellMarker 2.0
Tissue: Undefined
Condition: normal

Marker genes (6):
- CD34 (CD34 molecule): review (PMID 24158496)
- CD44 (CD44 molecule (IN blood group)): review (PMID 24158496)
- CSPG4 (chondroitin sulfate proteoglycan 4): reported as NG2; review (PMID 24158496)
- ENG (endoglin): review (PMID 24158496)
- NT5E (5'-nucleotidase ecto): reported as CD73; review (PMID 24158496)
- THY1 (Thy-1 cell surface antigen): reported as CD90; review (PMID 24158496)

Cell Ontology: CL:0002503
Papers: Natural history of mesenchymal stem cells, from vessel walls to culture vessels. Cellular and molecular life sciences : CMLS 2013 (PMID 24158496)
